GO term: CCR4-NOT complex
Species: Saccharomyces cerevisiae S288C
Database: Gene Ontology annotations
Description: The Ccr4-Not complex is an eukaryotically conserved deadenylase that can initiate cytoplasmic mRNA decay, and reduce translation by releasing poly(A)-binding protein (Pab1/PABPC1). Ccr4-Not contains seven core subunits, including two poly(A)-specific exonucleases, Ccr4/CNOT6/CNOT6L and Caf1/Pop2/CNOT7/CNOT8.
Identifier: GO:0030014
Parent terms: is a intracellular protein-containing complex
Child terms with annotated genes: CCR4-NOT core complex (10)
Aspect: cellular component
Evidence codes: IBA biological aspect of ancestor; IDA direct assay; IEA electronic annotation

Genes annotated directly (7):
- CAF16 (putative ATP-binding cassette family ATPase CAF16): part of, IDA PMID:11113136
- CAF4 (Caf4p): part of, IDA PMID:11113136
- CAF40 (CCR4-NOT core subunit CAF40): part of, IEA
- CCR4 (CCR4-NOT core exoribonuclease subunit CCR4): part of, IBA
- MOT2 (CCR4-NOT core ubiquitin-protein ligase subunit MOT2): part of, IEA; IBA
- NGL1 (RNA exonuclease): part of, IBA
- POP2 (CCR4-NOT core DEDD family RNase subunit POP2): part of, IEA

Further genes annotated to more specific terms (6):
BTT1, CAF130, CDC36, CDC39, NOT3, NOT5
